cytoskeleton of presynaptic active zone (GO:0048788)
Mus musculus, miEAA, GO Annotations indirect mature

microRNAs (41):
- mmu-miR-101a-3p
- mmu-miR-101b-3p
- mmu-miR-141-3p
- mmu-miR-144-3p
- mmu-miR-15a-5p
- mmu-miR-1b-5p
- mmu-miR-200a-3p
- mmu-miR-218-5p
- mmu-miR-24-3p
- mmu-miR-297a-5p
- mmu-miR-297b-3p
- mmu-miR-329-3p
- mmu-miR-335-3p
- mmu-miR-342-3p
- mmu-miR-344d-3p
- mmu-miR-344e-3p
- mmu-miR-362-3p
- mmu-miR-362-5p
- mmu-miR-377-3p
- mmu-miR-410-3p
- mmu-miR-466a-3p
- mmu-miR-466b-3p
- mmu-miR-466c-3p
- mmu-miR-466d-3p
- mmu-miR-466d-5p
- mmu-miR-466e-3p
- mmu-miR-466f-3p
- mmu-miR-466h-3p
- mmu-miR-466i-3p
- mmu-miR-466i-5p
- mmu-miR-466k
- mmu-miR-466l-5p
- mmu-miR-466m-3p
- mmu-miR-466o-3p
- mmu-miR-466p-3p
- mmu-miR-467g
- mmu-miR-5119
- mmu-miR-541-5p
- mmu-miR-758-3p
- mmu-miR-7b-5p
- mmu-miR-9-5p
